ZR751
Homo sapiens, Harmonizome dataset Heiser et al., PNAS, 2011 Cell Line Gene Expression Profiles

Set type: cell line
Association: gene-cell line associations by differential expression of gene across cell lines
Measurement: gene expression by microarray

High expression (1441):
NLGN1, CEL, RANBP3L, CTNNA3, ZP2, ADA2, CCR10, GLRA2, CACNB4, CNTNAP2, FSIP2, ARHGAP15, SMPD3, SLC26A3, SHOC2, PVALB, NSL1, ATN1, CELP, ANGEL2, RCOR3, AVIL, SERHL, PDIK1L, CECR2,
CPEB3, OR2A25, HHAT, NECAP1, NEIL1, IGSF21, SHTN1, UBR1, IARS2, SDCCAG8, DCP1B, LRRC23, RNASEL, POLI, PTPN6, TFAP2B, HEXIM2, TRIM11, ARID4B, CERK, HOXC9, SYT10, ZC3H7A, MPHOSPH6, ITPKB,
SPINT4, CCT6B, PPP2R5A, RASGRF1, NDUFB8, POLL, ARF1, SACM1L, NAIP, APOD, PIGN, HOXC11, MARCHF9, ZNF687, RAB3GAP2, VPS41, DBI, TCERG1L, MTR, GUK1, APH1B, CRYM, ING4, LDAF1, VAC14,
GRIN2B, OR1L3, POLR3GL, NFATC3, NPTN, CEP350, CHRM1, SPG11, TSHZ1, ABHD14B, KLHL32, EAF2, COPS7A, GNPAT, VAMP1, CROT, SH3YL1, CES3, SCAPER, NMRAL1, AEBP2, PTPRCAP, SRGAP1, SORD, GRK3,
CHD2, IL2, TSPAN31, ERBB4, ZMAT1, LEMD3, PHB2, FOXJ2, RREB1, KATNAL2, ESCO1, PDCL2, ZNF541, KRAS, CEACAM7, SLC39A11, OR8B4, EFNA3, SLC24A1, SSPN, CBLL1, GRK4, OMG, RRP15, GGPS1,
HIBADH, OR5K2, COG2, CD302, PPIG, DHX32, TM9SF3, PNPLA4, PDCD4, SCYL3, LGTN, TACR3, TSPAN8, ANKS4B, GSR, ZBTB41, SLC5A12, EIF2AK1, PYY2, WDR44, EXOC8, VPREB3, TDO2, ERP27, PSKH1,
ARHGAP4, WDR73, ASH1L, GATAD2B, OR51B2, PTH, PAFAH2, TNRC6C, KREMEN2, SNRPD3, SUFU, EIF4ENIF1, BLVRA, RPL31P10, KCTD3, SETDB1, SUMF1, CFAP92, MRPL55, TAS2R50, SMR3B, ZC3H6, TBX22, IGLV3-22, CNOT2,
CEMP1, ASB7, AIP, PALS2, ABCC6, SGF29, FBXO15, GGT2P, ACBD3, SLC5A9, FBXO28, OPN3, ZNF711, SLAIN2, VCF2, SAMD11, ZCCHC2, IMPACT, EDEM3, CBX3, LRBA, NEK5, GGT1, SEPTIN12, CDC42SE1,
RAB4A, OR6C70, GSTT1, POFUT3, EPHA10, TATDN3, VWA2, TSFM, FA2H, TOMM20, IGBP1, SNX13, CABLES1, HOXC4, NME4, TMEM86A, HSPB6, HDHD2, LACRT, RUSC1, MTUS1, GRAMD1C, ZNF214, GATA6, RELCH,
ZNF396, KRTAP19-1, RBM6, MKNK2, RAB11A, ZNF236, PIAS3, OR1J4, FASN, MTMR3, IREB2, OR52K1, LYZL6, CTCF, OR4S1, PPT1, ADPRHL1, GPR137B, FAM47A, SLC35A1, LYPLAL1, COG4, PI4KB, WDR26, TMEM144,
XG, PKHD1L1, ITGAL, PPP1R15B, LUZP2, FOXA3, TSNAX, LHFPL5, PEX6, SPTLC2, LRRK2, JAM2, PPFIA2, WDR7, TMTC4, UGT3A2, ATP6V0D1, NOX4, ANKMY2, HSF4, HACD4, ABCC12, COG6, ZNF12, TULP3,
CLMN, TMEM62, MAN1A2, LRRCC1, GALNT1, TTBK2, GPC5, ACSM1, PFKFB1, BLVRB, KLRF1, TRAK2, MDM4, KIAA0319L, ATE1, USP29, DYM, KLHL22, TBPL2, SERPINA12, ADGRV1, MPV17L, GNG4, SLC25A18, PARK7,
AFTPH, HOXC10, CMAS, ZNF397, IGHV7-81, NOTUM, MTX1, DCXR, GALNT11, ADAM20, MARK1, PEX11B, CORO1B, SELENOP, ARMC7, CDC42EP4, CLGN, CYP2R1, MLPH, DDX59, IL1RAPL2, PLEKHA5, SNX10, ALCAM, CTSK,
LPGAT1, SETMAR, PRMT7, COX15, SLITRK5, KIF21A, TCEA3, CCNT2, TOMM7, CCDC126, CFD, BAHD1, TRIM36, HCN3, ZFYVE19, SLC1A2, PRDM2, TMCO4, OSR2, NLRP8, RBM5, ONECUT1, PHF8, SLCO1A2, SLC25A40,
FGFR4, SRP14, RGMB, XAGE5, REEP6, BPNT1, NPBWR2, PPP3CB, FBXO25, OR52E2, EFHB, DPP8, DLG2, HTR3B, ZNF555, ANKRD12, CD46, NYX, AADAT, VPS33B, HACL2, TFAP2A, SRPK3, OR4C12, IGSF22,
DET1, MFSD11, SNAP29, KMT5B, NUCKS1, OR3A2, H2AC25, FAABTP, UBE2T, BIRC8, OR1L6, CLTCL1, CYP2J2, GAMT, CAPZA3, SEPSECS, PIK3IP1, JTB, CNIH4, RAPH1, THAP2, MEIS1, BMF, IGHM, MRPL51,
SFTPA2, ECH1, SIRT1, ITPR2, HADH, INSIG2, FMO4, DALRD3, MDM2, SLC25A1, EGF, FEM1B, TSC22D1, OR2G3, CENPF, PEX11A, POGZ, RAB21, MAP2K5, TBC1D15, CLSTN3, TBCE, FOXP3, THRSP, RLF,
KCTD18, RAD9A, KLRB1, IL17RE, ATF2, PXMP4, GOLGA4, USP3, MYRIP, SLC16A10, ABCC11, SETDB2, ALDH4A1, CANT1, MRPL46, KLF8, TBK1, HLF, SCD, MARCHF5, RFLNA, MYO1H, CSNK1D, NUP133, EPDR1,
LRRC31, VPS36, NIPA1, PHKB, IRAG2, CRAT, CNTN3, CPNE6, DUSP18, SMOC2, CLEC5A, KLF2, TAF5L, SLC2A13, SCRN1, FMOD, APOC3, DNAJA4, MLF2, FLVCR1, UBE2Q2, PMS2, NME6, TMEM116, TC2N,
DHRS12, ISOC1, TRGV9, STK38L, HEATR4, ABCA3, PTMS, WDSUB1, ATG16L1, IQGAP2, SP2, CCDC122, ZFYVE21, M6PR, BBS9, SEPTIN1, ABCA12, FLT3, RNASE2, ATIC, SNAP23, PNLIP, ELOA2, PPIL2, TLR5,
CEP126, TMEM87B, DEGS2, VPS4B, OSBPL7, NR2F2, DPM3, TAT, KLHL8, ASCC2, FFAR3, CNTN1, IGSF3, AVPR1A, SCRN2, AHSG, ZNF19, ETFA, CREB1, MS4A12, GUCY2C, ZNF384, ECHDC2, ZSCAN29, VPS39,
BNIP3, HOMER1, BMX, ASCL3, GCNA, EFNA4, DCLRE1A, AICDA, SEC24B, CREB3L4, FAM20B, MARCHF7, MYBPC1, DEFB126, ETFDH, SPSB2, ALG10B, PLEKHF2, TPR, OR5F1, APBB1IP, FECH, RAB27B, PATZ1, GPATCH2,
AQP3, OR6M1, TCEAL1, HSPA1L, TIAL1, IL38, CUL3, MYO5B, BTBD8, CYFIP1, RAB4B, FAH, MAGEB18, ZNF436, TMEM106B, MS4A2, QARS, KDELR2, TDRD3, VCF1, PDE6C, PBX1, PTP4A2, MTMR10, SLC25A23,
VWF, PRDX3, RHBDL3, SH3BGRL, THAP6, CCL27, ARV1, FCER2, FCGRT, NELL1, SLC35E3, RGS9BP, HLA-DQA1, PARD6A, VIP, PXT1, PSD3, ZNF423, MTM1, ZKSCAN3, AMTN, DYNLRB2, ZPBP2, RHOA, CPNE3,
RNF180, KLHDC1, GUSBP1, SULT1A1, APOF, PCCA, SLC1A4, PIK3C2G, SPATA17, ZNF654, APBA1, GNB3, DGKE, CSPG5, IKZF1, UGT2B28, MAPK1, FMO5, ABHD3, ABCD4, KCNE2, SERTAD4, GPR155, PNPO, NUDT13,
BTG2, ZNF24, GJB1, REEP5, GIN1, FBXL22, ONECUT2, BBS4, TEX15, AADAC, CAND1, CDC42EP5, RTN2, SLITRK1, PADI2, PIK3R2, MAGI3, DUSP19, SRMS, PPP1CA, RIPOR1, CCNG2, ZKSCAN1, AKAP6, DECR2,
PLEKHG6, AKAP1, IRX5, SGSH, KCTD1, ABCC2, ENPP5, CCDC62, PEX5, CXXC4, BCORL1, ZNF35, CLK3, RBM44, GLS2, KRT28, CCNK, CHST8, ERGIC2, CDH20, TMEM134, IKBKB, KRCC1, RFX5, NDUFS1,
PRKG1, KCTD13, POLM, ARFIP2, RIMS1, ELOVL3, KLRG2, PTGR3, TOM1L1, ICA1, ST3GAL5, NPL, EDC4, DNAJB14, S100G, IQCH, OR8D1, TMEM87A, OR11H6, CACNA1F, DNAH8, USP54, PPP1R3B, HOXC5, CHRNB2,
HSPA12A, KLHL13, PSD4, PRODH, R3HDM2, OR8H3, UTY, ADSS2, ZP3, LGALS12, TEX9, ZNF575, GBF1, NDUFS8, TMC7, PIAS1, HOXC8, STYK1, GOLGA5, RAPGEF6, GCC2, IER3IP1, WDR20, EIF3A, ITFG2,
SFI1, CNTN4, RAB3IP, EEF1A2, RNF185, RPAP1, HRH4, NHERF4, CLEC4D, ZC3H13, CDKN1B, ASH2L, ATP9B, RPS6KC1, PITPNB, EFNA1, KRABD5, PECR, PDXDC1, GYG2, ZNF70, OR5P3, PBOV1, SLC1A1, ATP8A1,
MTHFR, TENT2, ACP2, ALDH6A1, TLE2, OXGR1, CCDC71, OR5B12, OR5T3, CLOCK, GRK2, NDUFB1, ANKS1B, IFNA7, NME5, TOR1AIP1, OR4D5, DENND4C, UBAP2L, ZDHHC3, AP1B1, CAPN9, CISH, DPEP1, PCBD1,
SETD7, IKZF3, MRPS35, GRIA2, TMIGD1, FAM120C, SYCE2, INSM2, ARNT, NPFFR1, HDDC3, SLC30A9, RGL3, GPBP1, APOL4, RAG2, G3BP2, RAB3A, SLC2A11, TMEM145, HDAC6, POLK, PSMD4, CTDSP2, SLAMF9,
SLC41A2, NAALADL2, IDE, ATP5ME, NXPH2, DELEC1, VEGFD, MINDY1, ARR3, KCNJ6, NDST4, ABHD6, ZBTB37, CST8, LYVE1, MACROH2A2, CHMP6, DENND4B, RAB3C, NAGLU, STX12, AR, ACY1, GNPDA2, ANK3,
PSMB4, HPS4, CEACAM21, OTX1, PARP11, SLC44A4, SF3A1, DAP3, AQP2, TP53BP2, CDY2A, OR4A47, CACNA1C, SLC29A2, FAM120B, WFDC10B, CCDC70, DTL, CCNI, FANK1, PNRC1, SAXO6, UPK1A, GFPT1, OR1F1,
OR1J1, JMJD4, GARIN4, STX6, VSIG2, OAZ3, OR2A5, TOX3, BRWD3, KITLG, DGCR2, OR8B3, ABCB9, ZNF524, HYCC2, VTI1A, MAN2A2, NICN1, SCAP, KRTAP13-2, EPB41L4B, SRL, EFNA2, MAGEC2, SIN3A,
WDR64, PHKA2, POLD4, ATP6V1G3, HMG20B, ANGPTL1, FBP1, CCDC191, BCOR, RAD9B, DENND4A, PYROXD1, ZP1, IGLV1-47, ARFGEF1, PKD1L3, PAOX, THUMPD1, TRPC5, CYSLTR2, CDH1, RPS6KB2, TRIM45, ERLIN2, TRIP11,
ATP6V1C2, USP53, GALNT3, STX17, DERL3, FBXO11, GRHL2, TAS2R16, GABRD, ATP5IF1, SOCS2, C5, FCSK, EPS8, IGLV3-25, ACACA, LPIN2, RBBP5, ERC1, H2BC14, PLPP5, RWDD2A, JAKMIP1, GOLGB1, CLN3,
TCF12, OSCAR, MAPT, CDADC1, KCNJ3, GDF10, YEATS4, USO1, RHOH, EDC3, PSTPIP2, CCDC121, PMVK, ENTPD5, OR2AT4, ZNF597, LSM1, RNPEP, NUDT18, TBX6, LENG9, CNDP2, SELENBP1, KCNS1, RIMS2,
XKR9, UCN3, ZCWPW2, FDPS, PRKAB2, PLPBP, OR8K3, CIB3, ARPC5, ACVR2A, PHF20, CYP17A1, ZNF678, NR1D1, ATP8B1, SLC16A14, CACNA2D2, PRAMEF2, IFT38, TP53I11, ASPA, SH3GL2, RPL4, RNF43, KAZALD1,
PLCH2, NME3, RBP3, ELL3, CCT8L2, HTR1A, WAPL, GPRASP1, CBLN2, DEFB104A, MRPS14, OTOP3, PIGG, BNIP3L, APOA4, ARMCX5, GSTO2, NUDCD3, USP7, THAP9, RAB3D, INTS3, GNAT1, DIRAS3, COMT,
ARHGAP17, NVL, TCEAL8, COX4I1, RASD2, NKD1, KLHL20, RANBP10, TXNRD2, GNMT, ARIH1, SLC20A2, DNAJC17, LRP5L, SERINC5, STN1, ARL4D, CPSF6, AKAP9, NOSTRIN, RBP5, HPS1, ATP13A5, LMO3, IBTK,
DEFB115, SRY, TSGA10, HEXD, LGI3, SMTN, ABCB6, BOC, SH2B1, MON1B, HAVCR1, OR52N4, IDH2, DNASE1, PPP1R12B, RPS27, ALG10, TESK1, LGALS8, SETD2, MEF2D, UEVLD, TMC1, TAPT1, LEO1,
LCORL, HSD11B2, FZD3, CFAP53, KBTBD3, MFSD8, CCL1, UBE2Q1, AKAP4, PRKAR1A, OR8J3, ZMIZ1, CRH, OR8J1, DPP10, RAB26, ZNF652, BCL2L13, CKB, BAG4, SPSB3, MGAT4C, AGTR2, PHF13, MCEE,
IL17RC, CIAO2A, MUCL1, PJA2, CXCR6, SGPL1, CBLL2, GOLGA8A, BCL3, MATN2, CYP4B1, DEGS1, LGALS4, PLA2G4B, RIT2, ABHD1, IMP3, CYB561D2, IMPDH2, ABCB10, NCALD, CHN1, UNC93B1, BAMBI, IL31,
PSMA2, SF3B3, ZNF267, CTTN, RABEP2, PLCH1, CDC42BPA, TMPRSS5, GAD1, ANKRD30B, LMOD3, ZNF143, STAC3, CRISPLD1, FGD4, OR2L1P, SLC26A11, CEP63, CFL1, DGKH, ARL8A, LRRC45, NHLRC2, KLK4, MAGIX,
DDX3Y, SLC9A2, EMP2, OXSM, KCNJ1, MMP17, WFIKKN1, CPE, LONRF1, PHF21A, SPDEF, PLA2G3, RALGPS2, KREMEN1, RCAN3, ST6GALNAC2, COQ7, PIK3C3, OR4K5, UQCRC2, GLOD5, TOP3B, GLYAT, TFIP11, NSD3,
RNF123, BTRC, ZFP36, SLC35A5, ZBTB6, LDLRAD1, PIP5K1B, TOM1, UBE3A, CCDC54, CKMT1B, GOLGA7, MAPK3, PRRC1, FANCF, EIF3F, CA10, FLYWCH2, IL23A, HOXA6, ANXA4, CHKA, TAF7L, PLEK, IL17RA,
NKTR, LDLRAP1, HDX, ZNF124, PI4KA, PCYOX1, MYOM1, F2, DHX15, NIT1, ANKRD13D, ZNF619, METTL1, DDX46, GALNT9, PIAS2, RGS21, ID2, ARHGDIB, BCL2L11, MEGF9, FBXO47, TAAR5, OR5AP2, CNKSR1,
PASD1, NGLY1, CARD14, PDZRN4, REST, OR2K2, DUS1L, GZMB, H2AJ, GPHN, BLNK, PMCHL2, KBTBD7, ADAM15, ALAD, HDLBP, TM9SF2, SLITRK2, PLA2G2A, LDHD, H2BC1, TSNAXIP1, PHF10, CRTC3, CNTD1,
TNNC2, OR10A7, MST1, MMAA, SLC17A8, CRBN, DUSP29, PRPSAP1, GPR39, MORC4, OR8B12, VN1R2, USHBP1, SYCP3, ST8SIA1, RNF2, PCMTD1, OR10A2, MBNL3, TMC2, MSR1, IFNA14, HSPB2, TFR2, MS4A13,
ELAVL3, GSTA3, IDH1, OR4N5, LRRC28, AKR7A3, NR1H3, GGNBP2, DBNL, HMGN3, ASPSCR1, UBQLN3, PARP1, SI, RILP, ANKRD20A2P, CD4, KCNK10, PRR14, THAP7, F9, CFLAR, COG3, ATP7A, ARL6IP5,
TOB1, OR4X1, ASAH1, DNAJC16, NCOA2, GOLGA8B, PDS5A, CRYBG1, LRRC18, IL4I1, CCDC57, ATCAY, TMEM182, ALDH9A1, DARS2, LRRC37A3, STXBP2, ANXA7, CIRBP, PAFAH1B3, TESK2, PRUNE1, TAC1, APOL5, AQP4,
FBXL16, XCL1, RCOR1, PYGO2, AK3, SEMA4A, SEC11A, PIK3CB, RXFP2, RBL2, TBP, TOR1AIP2, SNX27, CLEC2A, H2BC3, CRKL, CMTM4, MB, IFNA17, ZNF41, MYLIP, HESX1, MCCC2, SCAMP2, TMEM135,
SERF2, FOXR1, ACD, RP2, NLRP14, DYRK4, FBXO8, GHITM, FBXL17, TDRD5, PABPC5, CRYBB3, TLE3, ZBTB7B, XYLT2, SLC25A29, MUC1, PAX2, LYL1, ACTRT1, PCP2, SEC23IP, NDUFA7, SLC39A1, LMLN,
VSX2, FYCO1, CALCB, DNAJC11, GAK, NUMA1, SUCLG2, CHD1L, LRRC9, TRIM3, APPL1, RTF1, MBD2, NEDD4L, TEX264, XBP1, YBX2, VMA22, OR5AS1, SPATA2L, SP1, HEMK1, FMR1, CYBA, FOXN3,
ZNF141, RAB14, RNASE4, HAGH, FBXL8, CAMK2D, AZIN1, ATOH7, PAK6, MPPE1, DOCK4, LONP1, SLC14A2, GPX4, CGGBP1, CCDC47, LIPN, CMTM5, TMEM168, TEX13A, RASEF, UROS, PARP15, MPI, STOX1,
BCAM, ERMP1, HMGCR, ESS2, SKAP2, EPB41L5, PGRMC1, HMBOX1, THRAP3, SERPINA6, NSF, GPR84, RABGAP1L, OR4P4, GPM6A, FOXA1, APAF1, SRRM2, TEX2, UXT, PMCH, DBX2, RNF152, MSH3, OR5D3,
OR52A5, ACVR1B, BOLA1, ILDR1, P4HB, EGLN1, IKBKE, SLITRK4, CD55, DOT1L, SLC40A1, LIG3, EPN3, ADIPOR1, PIGZ, HPS6

Low expression (1118):
SLC6A6, RSU1, LMO4, QSOX1, BAD, LCE3C, SMYD3, TSKU, ASPH, SCG2, PPIE, PCDHB7, RWDD1, CDC14A, CCR4, ZC3H12A, CHRNA6, CHID1, GOLM1, RNH1, PIP4P2, GPX6, RPS19BP1, PTER, TSPYL1,
POLE4, FRMD8, GARRE1, OXTR, CEMIP2, LLGL1, PHF5A, TSPYL4, AP2A2, OR51I2, FAM89B, PYHIN1, THBS1, OR10X1, ARHGAP29, XRN2, DERL2, KCNA10, PDHA2, ROPN1L, INTS5, HUS1B, PANX3, HDAC1, C3AR1,
CHRM5, POLR2G, RUVBL2, ACOT9, HHLA2, OR2T12, HDAC2, PPP1R15A, CRIM1, OSGEP, SLC25A22, CD151, CORO1C, OR2M5, TRAF3, SUMO3, LCE2A, CFL2, ODC1, OSBPL9, JUN, TALDO1, RARG, OR10H3, PAQR9,
ITGB5, PYGB, TMEM92, OR51G2, SGCE, PRR7, PNMA1, TMEM131L, ZNHIT2, PCNT, GATD1, CEBPB, RANGAP1, GANAB, SNX24, FAM24B, CASQ1, TOLLIP, TNFRSF12A, CHRNB3, IRF1, GZF1, NUDT12, KPNA5, CALR,
INTS11, XRCC2, ISG15, CSNK1E, PINK1, TIMP2, HYOU1, VDR, KIF3C, PTDSS2, SIRAL1, POFUT2, TSPAN4, CENPM, TMSB4X, IGLV3-10, EBNA1BP2, LGALS1, USP33, GBP7, OR1A1, OPTN, MSX1, URB1, ABTB1,
NFU1, VAT1, TCEAL7, OR51Q1, WNT16, CCDC26, ZNF549, RBMS1, TMEM43, TRIT1, KLF14, SCHIP1, SAE1, DRD5, MEN1, NIBAN2, TIMP1, GBX2, GPRIN1, NUS1, ADAM32, PDXK, NPPC, DPYSL2, SRXN1,
MTMR2, TRARG1, SIRAL2, DLK2, SLC31A2, EGLN2, CDK6, ZNF569, SPAG7, SSRP1, TAF6L, KCNA3, DNAI2, NT5DC3, GLI3, HRAS, ZNF197, FSHR, YOD1, APP, INTS4, PRMT5, NPM3, BUD31, EPB41L2,
FAM50B, TNF, GOPC, SEC23A, NOL12, TUT1, CD9, SRPK1, TAAR2, CNTF, AFDN, TMEM69, LYSMD4, ETV4, CDC25B, CCDC28A, IL24, SNCA, PPP1R14B, BAK1, SSH1, PADI3, POLD3, MRPL48, SLC22A4,
FHL2, BMP6, UBE2G2, SPRY4, PTPN7, TREML2, SNRPB, POLR3F, ALKBH5, ITGB3, KCND1, KRTAP10-8, CHRNA9, POLR2F, ZYX, TNP1, TNFAIP3, H1-3, PHC2, SOX14, IBSP, HFE, REN, VENTX, GPT2,
HEG1, PLSCR1, MYO1B, NRAS, IRAK1, SETD4, MAF1, PLEKHM2, TAF8, ASB10, DONSON, FCHSD2, IFIT3, ATP5PO, OR4L1, NUMBL, OR2F2, CLTB, AGT, SLCO2A1, TPPP, SF3B5, GINS3, RND3, TRIM2,
PFDN6, EXT1, TNIP1, PCNA, DEAF1, KRT80, CDC42EP3, OSBPL11, STRA8, CASR, FASTKD5, IRS1, GIMAP6, AGPS, ATG2A, HECA, PAFAH1B2, IFNGR1, EXTL2, APBB1, LAMP3, ZNF701, MRPS17, MAP3K14, LRRC8A,
NUP43, CDCA5, SNX15, MAGEF1, MTMR11, HSPA5, ACTG1, CRCT1, CGA, YWHAG, FKBP1A, GBP4, WIPI1, TMEM38B, AMOTL2, SCML1, PLCB3, GART, KRTAP19-2, SCGB1D1, GMNN, RPL39L, TMEM107, ZNF512, SLC4A7,
WDR4, TIAM2, EPN1, TNS3, LRRC47, UBE2V1, PHACTR2, SUCNR1, ARHGAP18, SPRR1B, IL18RAP, FZD7, CENATAC, NCOA7, EVX1, NEFM, DNMT3L, FTL, MCFD2, UBE2J2, POLDIP3, WDR74, ANXA1, DCBLD1, KCNJ9,
ZSWIM6, FTH1, NKPD1, HMGN4, PTGER4, POU4F2, YIPF2, DDX4, KLF15, NAPA, RAMP1, TBXAS1, EIF3I, UBL4B, TRMT11, PANX1, FLNA, SLC66A1, SAT1, MYH9, PYGL, MCC, TEAD2, DNAL1, SAA1,
GNG12, TRIM65, NLRP5, DGKG, MARS1, NT5DC1, FGD6, AK1, FOS, QDPR, ARPC2, MGAT4B, ZYG11B, DDIT4L, NKX1-1, ST3GAL4, CRY1, KTI12, OTOP1, YEATS2, ZBTB9, RGS2, GRWD1, BST1, TBC1D8,
EPAS1, OGDH, MRPL47, NRP1, TAS2R38, GIP, PTBP2, MC1R, ALDH3A2, CHRAC1, LALBA, CISD2, IFRD1, KCTD11, ARG2, SLC3A2, PFKFB2, DPF2, CBY1, YARS1, FUBP1, LIG1, SRF, MYOG, OR9Q2,
POLA2, SIX3, ARTN, HEY1, SLC37A3, TNFRSF21, GDF11, COPS3, PSMF1, TIPARP, ZNF570, KBTBD8, ADAM9, OR2M4, HTN3, TTC7A, RIC8A, INCENP, PNCK, AURKC, CGRRF1, U2AF1, TACR1, PILRA, NOCT,
EREG, ZNF683, EIF3D, B4GALT2, TAGLN3, CARS1, STX1A, EHD1, PLXNA1, BET1L, HUS1, TTC9C, POP7, PDLIM2, DHX34, ARG1, DDB1, TUBG2, SAMD4A, CYYR1, FEN1, MRTO4, NOG, AK2, ACOT7,
CDCP2, CCDC86, COX8A, RAB3B, MAP3K11, STIP1, KCNIP3, ARHGAP25, TMEM109, NKX2-6, MYL6, EIF4G3, ARMC9, KLHL5, SIPA1L1, KCNAB1, OR2M1P, PPP1R14A, NUP50, PDLIM7, E2F3, HAPLN3, FGF5, SOD3, ADAMTS12,
ITPA, RIPK4, SV2A, MOCS1, GCLC, MICAL1, GTPBP1, SMURF1, RBP4, LRRC42, ARHGAP42, SHROOM1, MYO5A, ZNF329, KDELR1, NXT1, TREM1, NASP, MACF1, LHFPL2, AOX1, PPP2R3C, ULBP3, POLR2L, PAK1IP1,
CCNQ, SENP3, SMG5, LPP, ANKH, GBP6, RAET1G, CDS2, RRP1, IQCC, TWSG1, ZNRD2, OR2V2, SCYL1, MRPL37, KRT34, CHAF1B, HOXD4, ZFP37, MCRS1, CDK2, PFKFB3, G6PC2, PWP2, CD34,
PI15, FDX1, SERGEF, UBE2L6, FANCE, UTP11, GABRG2, POLE3, NOSIP, NET1, ACTG2, PUSL1, EGR1, STC2, NTN4, SLC45A3, CLDN15, SBF1, TRMT6, HLA-J, DRD5P2, ERRFI1, MICALL1, NADK, FCRLB,
CCIN, RNF186, GLIS2, NDUFV3, TBXA2R, CASP12, GABRR2, PACRG, OR52B4, ZC3H7B, PGLYRP3, C1QC, RAI14, AHR, ITSN1, RNF25, ITGA5, PFN3, SPRY2, FKRP, SCFD1, RPS6KA3, USP22, LCE3A, GYPA,
HLA-DOB, CREBZF, SCARA3, TMEM11, ZNF519, TTC4, STX11, GPSM1, RELT, NR5A2, FKBP1C, TMEM80, SH3TC2, OSM, DRG2, H2BC9, TASP1, PSD2, ADGRE5, RELL1, PFN1, USP35, HTR3D, ADM, XPO4,
TMCC2, MTA2, SLC12A4, FKBP1B, DTD1, THOC3, HSPB9, RTN4, CLPB, TUBA3C, CYC1, FBXL6, RGS4, SERPINE1, MFGE8, CEACAM19, CD22, SERF1A, KAT14, ATAD3A, ZBTB40, NDUFS5, AURKAIP1, FABP3, CBS,
GPRC5A, EXOSC5, TEAD1, SEMA7A, PLAG1, LRCH1, TARS1, PLK3, GALC, LSM4, NUDC, BMP1, PPARD, HTRA4, VN1R1, GZMK, GSTM3, GNG10, BMPR1B, MRPL49, SLC39A14, RNASEH2B, FBXO2, NEUROD1, PAQR7,
ABTB2, MYLK, TMED9, KCNK5, ABCC3, ASNS, SST, CDO1, STIL, MYOC, DR1, RELB, GPR137, NAV2, ARHGAP21, TMED1, ATXN10, PLK2, CDV3, TGFB2, ITM2A, PRSS16, GNAI1, MAK, SOCS3,
RIPPLY2, EIF2B3, PABPN1, MED27, FBXW11, ZNF22, ADHFE1, ENTPD6, IFNGR2, DCLK2, NHS, TIMELESS, CMTM3, H2AC6, KRTAP6-1, DUSP3, SLC26A2, RAB32, LAMA2, ARL14, EN1, MATN3, ARHGEF1, PRMT2, MCF2L2,
ASIP, RNF212, KALRN, PRSS23, GPR4, PHLDA1, ETV5, ARID5A, CYP3A43, PDGFRL, MESP2, C4A, FZD5, MCM3AP, SEPTIN10, APOBEC1, RC3H2, TBCCD1, PPTC7, ACO1, TGFBR2, BCL2L12, IL1A, ZDHHC5, LDHA,
CLIP4, CHAC1, HABP4, ARSI, RMND1, SPRR1A, ACAA2, ADAM17, HLA-DRA, LHB, AKNA, YRDC, TRIP13, ORAI2, TOMM40, CAMK2N2, CCNO, PGM2L1, ITGA3, PPM1K, SARS1, MCM9, CHCHD7, RPS6KA4, NMD3,
FUCA2, USP1, GPX1, CDK2AP1, SNRPB2, GPSM3, EPHB2, SDHD, TUBA1C, OR5I1, RUVBL1, RPLP2, IL1RN, TMEM126B, BPESC1, SPAG1, SCGB3A1, RUFY1, YAP1, LTV1, ATAD3B, TPD52L2, MRPS22, COL10A1, PRPF19,
CEBPG, LCE3D, UPP1, PLCXD2, MRPL39, FASTKD4, ATAD3C, TIAM1, CCNYL1, MED8, OR2Z1, MORC3, SLC19A1, CROCC, ALPP, CCT8, MAP1B, ZNF773, HEXA, CCR3, CACNB2, GBP1, ABCD3, CDKL2, CDC42EP2,
SYNPO, CCL18, OR2T2, PSMD13, GPC2, PDLIM5, DMWD, TSLIG1, RFC2, FOXC1, SLC22A15, ST6GALNAC5, TSPO, SLC45A4, THAP12, SPRED2, LMOD1, GPR85, PSCA, CBLIF, HLA-B, BEST4, GPR180, ID4, KRT83,
SPECC1, TAX1BP3, WNT10B, MBOAT1, ACTN1, SPHK2, PLSCR3, RUNX2, IFI35, TPM1, DUSP6, PPP2R5B, PSG2, HASPIN, HERC6, ITGB1BP1, MRGPRX1, CCND3, SFRP2, CPNE1, RRP1B, EPHA2, PHF19, WNT4, STXBP5,
KRTAP13-4, KLF13, TRIM47, CENPB, FOXF2, CXCL1, KIFC3, CD200, PLEKHG5, TMEM156, ZNF660, CLIP2, GPR26, REXO4, GAB2, LYPLA2, STK40, MEMO1, GNLY, ELL2, CCN3, RBX1, FCHSD1, ATP6V1D, IL5RA,
PLCL1, MIER1, GPR55, GPR31, UPK3B, INPP1, LPIN1, POLR1G, PCMT1, LGALS3BP, CFH, MARVELD1, KCNB1, ENPEP, RGS16, FYN, PDIA4, ZNF875, CPLX4, CHEK1, MUC7, LCE3B, TSEN34, PFAS, SHMT1,
STX3, TARBP2, XRCC6, DNAJC18, KLF16, BDKRB1, RNF169, COL21A1, TMEM158, ZNF610, ADGRE2, IL22RA1, NCAPH2, DLX5, S100A4, PFDN4, PLCE1, SLC2A6, GRB10, SLC39A13, ZNF275, TMEM45A, GFPT2, XDH, TBPL1,
MDGA1, RBM42, LAMB3, CACHD1, TBCC, DVL1, PKD2L1, FZD2, BAALC, CLP1, PEPD, ADM2, DLX1, CREB5, HIF1A, LAMC2, FEZ2, AGPAT4, RPL7L1, TAAR6, RABL2B, GLMN, FLVCR2, ATF4, FGF18,
CADM3, FXR2, ELK3, SOX11, IFI44L, SMO, DPH2, OR2L13, BOP1, KRT6C, PITPNM2, SHPRH, TOP3A, GET1, BCL10, BIN1, BAX, DAPK2, IFITM1, UBE2D1, TENT5B, GRIA3, KHDRBS3, UNC5C, OR8K5,
ELOVL1, NCF2, MMP7, NRP2, PI3, LDHC, TCF7, AKR1C4, EPM2A, CBLN3, LPXN, PITPNM1, DPPA5, ACOX2, ZFTRAF1, AKT3, DPYD, ISL1, LEMD1, SPEG, ANTXR2, SLC43A1, UHRF1, LGI1, PRKD1,
RFK, SULF2, PAWR, SPRR3, IFIT1, TGFBR3, BDKRB2, PRPF38A, FAM110B, GAL3ST4, GPR15, OR8K1, CAV2, ROR1, HDGF, SNX6, GRPR, SPOCK1, ZNF419, EFHD2, CYP1A1, PIK3CD, DYSF, TLR2, RAP2B,
FBLIM1, BICD2, LINGO2, HBEGF, HYAL1, ATF7IP2, ACOT11, MGAT1, VAX1, PPARGC1A, APOL6, GPNMB, BNIP1, CARD6, SYTL2, PTCH2, NRG2, TNC, DRAP1, B4GALNT4, PTPRH, LTB4R, CPZ, ADH4, SMOX,
EDEM1, ZFAND2B, VIM, PRMT3, ZNF404, OR52I1, RARRES1, FLNC, OTUB1, ATP8B2, LONRF2, ZNF714, ARMCX1, CDC20, DEFB121, HOXC12, IGFBP3, WDR47, DLL1, TXNL4B, RFTN1, BASP1, PCDHGA1, IL1R2, PRMT1,
OR52N5, CDKL1, LRRC8C, FRMD3, SDHB, HOXB3, GPR19, TFE3, TLX3, OPRD1, AKR1C3, GPR3, TIMP4, LXN, GJA5, ZNF300, TGFBI, DYNC2I1, TNFRSF14, SELE, B3GNT5, INPP5B, CDK5RAP1, ADD2, AAK1,
PCDHB3, STOX2, CAPN8, FRMD6, FSCN1, TFCP2L1, PVR, FBXO17, KRT81, CAV1, FGFBP1, GLIPR1, TSPAN2, CPNE8, SLC6A11, SNAI2, NT5E, IGF2BP2
